ZNF534 (zinc finger protein 534)
Homo sapiens, ChEA3 tissue library, endocrine glands

Content: genes co-expressed with the factor in samples of this tissue

Co-expressed genes (300):
OR8B5P, PRORY, HNRNPA1P12, H2AZP3, RP3-468K18.7, SLC17A4, CTD-2313D3.1, RP11-350E12.5, ELOBP1, EEF1A1P27, AC004019.10, TMCO5B, RP11-1018J11.1, RP11-548H18.2, C2orf15, RP1-102E24.1, KLHL34, RP11-402J6.3, H3C4, ZNF501, FRG1FP, ACTG1P21, RPL30P4, CCDC13, TPRXL,
AC074121.4, LYL1, ST6GALNAC1, DPCD, IBA57, CD46P1, RP11-791G16.2, CTD-3092A11.1, ERICH3, ACTL11P, RP11-428F18.2, SEMG2, RP11-76H14.2, MTCYBP22, MEIKIN, TSPO2, CT45A6, TRIM10, COPS8P2, RP11-47F1.1, BTNL2, RP11-42O15.2, TRBV5-1, CIBAR1P1, RP11-363H12.1,
RHAG, GS1-542M4.3, ARG1, CCRL2, CR1L, RP11-700F16.2, RAD17P1, CYP1A2, FTLP15, HNRNPA1P41, AC136612.1, VN1R48P, PDCL2, HIGD1AP16, CLIC4P1, ABCC13, EPB42, CA8, CTC-756D1.1, SLC25A38P1, GYPB, GPHA2, RPL12P30, DMRTB1, SPTA1,
RPL13AP25, BPGM, NOL4, SMIM45, ELAVL3, SMIM1, SMIM5, HOXB5, RP11-147K6.1, PTGES3P3, AC005086.1, SERPINI1, ZNF23, RPS3AP25, SACK1E, TMCC2, CRIP3, HBM, IPO8P1, RPLP1P6, SDCBPP3, EFCAB8, PHOSPHO1, GYPA, AC019129.1,
ESX1, PAX4, LINC03040, RPLP0P7, NPM1P39, HOXB13, RP11-64D22.1, RP11-347H15.5, H1-12P, ACTBP1, GPR22, SLC22A4, CISD2, ASAH2, RPL7P24, HMBS, NFE2, UBBP5, TUBBP2, MIGA1, NKPD1, ABCG2, SIRT7, TUBBP6, GRAP2,
VCF2, TBCC, RP11-270C12.3, CT47A12, SEPSECS, DYDC2, NLRP7, DPM2, RPL31P11, GIP, AC007040.11, TCP11L2, RP1-99E18.2, ICAM4, NPM1P25, PPIAP31, OR4A14P, AL031664.1, NDUFB4P11, AHSP, ZMYM6, FTH1P20, CCDC174, RBP7, ZCWPW1,
AIRE, IQCF1, RP11-134E15.2, ERMAP, PIM1, RSPH9, ZNF746, SOX6, MOB3B, TBC1D3P4, DBX1, TRIM53AP, EXOC5P1, DPRXP5, ZSCAN5C, RP11-700P18.2, RP11-82H13.2, RP11-934B9.3, DDX10P2, MOSPD1, CTD-2561J22.3, LHFPL7, RP11-227D13.2, DNAJC28, CTD-2381F24.1,
RNF19A, RPL23A, SCT, CENPS-CORT, VWCE, RPL34P21, NPRL3, FAM120A2P, AC060834.2, PTP4A2P2, IFT52, USP15, RP11-411G7.2, RTP3, MLLT3, RP11-218E15.1, PHF5AP1, ARHGEF39, CDH8, FDPSP2, AC092155.1, RP11-956A19.1, TTBK1, LLNLF-173C4.1, CCDC38,
RP11-55K22.2, RP11-212P7.1, COL19A1, RP11-274B21.3, ACSL6, THAP12P7, RP11-349G13.1, ZNF560, ALG3P1, ACHE, GPR146, AC074141.3, HMGB3P9, AC005822.1, FAM182B, SLC8A2, MAGEE2, RP11-47G11.2, GSKIP, ZNF732, RP11-65B7.2, RP11-466F5.6, HNRNPA3P6, RP11-395P16.1, CLECL1,
NMUR1, SLC4A1, GAB1, ZNF98, NPFF, RPS10P3, RP11-231C18.3, RP11-119F19.4, CAGE1, CCNYL2, RP11-119F7.3, NEIL3, RP11-155G14.5, A1CF, ACSBG1, ACER1, RAD51L3-RFFL, RP11-254A17.1, GYPE, RNF148, ARL4AP1, TNRC18P3, RP3-507I15.1, SULT1C5P, RP11-529F4.1,
MED23, SPATA31A7, DYNC1LI1, FECH, CTC-340A15.1, GABARAPL2, SUCLG2P2, HBQ1, MPP1, ASB7, TMIE, XPO7, ACKR2, RP11-364B6.2, SORBS1, CCDC163, MAP2K3, DCUN1D1, CEP170P1, SDE2, KB-1592A4.16, PRDX3P4, HMGB1P37, MARCHF2, HIGD1A,
AL513412.1, ABCB11, ATP8B3, TM2D1, TCEAL6, EMC3-AS1, POM121L6P, GATA1, TAT, RP1-203P18.1, INTS6L, AC006026.1, RP11-29O13.1, PIN4, RP11-697N18.3, RPL5P34, CTB-134H23.3, PPP1R14D, TFDP2, CYP4F62P, TCHH, PVRIG, CCDC190, CCDC66, TSACC
